Organism: Homo sapiens
Source: ChEA3 tissue library, prostate
Content: genes co-expressed with the factor in samples of this tissue

Co-expressed genes (300):
IL4, RP11-427P5.3, AC019206.1, CCR8, TAFA1, RP5-966M1.4, AC069257.6, LRRC53, RP11-379K17.5, LRIT3, GPR15, TRIM54, ADRA1B, ZNF603P, RP11-668G10.2, KLHL40, TM4SF19-DYNLT2B, C5orf58, YIPF7, MUSTN1, PLSCR2, RP3-525L6.2, PRKAG3, MYL3, ANKRD23,
TNNI1, RP11-252I14.2, MYOZ2, CKMT2, KLHL41, FBXO40, PPBP, CASQ1, RP11-451G4.2, PPP1R3A, LINC03043, ACTA1, OR6N1, FERD3L, PPDPFL, RP11-89M20.1, TRBV6-4, TRBV7-4, DEFT1P2, CTD-2367A17.1, RP11-96A1.4, RP11-554D15.2, TRBJ2-2, HJV, MYL1,
TRBV21-1, DGAT2L7P, RP11-134G8.2, TNNC1, TRBV6-1, TRBV4-3, TRBJ2-2P, ASB10, RP11-513O17.1, AF228730.8, TRBV6-6, PF4V1, TMEM244, PF4, RP1-229K20.5, TRBJ2-6, OR10AC1, SMYD1, NOX3, HIGD1AP11, OR5K2, HSPB3, TRBV7-3, LMOD2, VGLL2,
RP11-210H10__A.1, RTP2, ARMH2, APOBEC2, MTCO2P33, TRBV4-1, RP11-114M5.3, TRBV11-1, OR6K4P, XIRP2, AC008427.2, ZSWIM2, GS1-388B5.1, RPL32P9, TRBV5-1, AC018735.1, AKR1D1P1, TRIM60P17, CLEC2L, RP3-391O22.1, MIX23P1, TRBV3-1, DCANP1, RP11-541H12.1, LHX8,
TBXT, GSTA6P, PPP1R17, GLULP5, NCF1B, RP11-766F14.2, AC073850.6, RP11-402J7.2, SLC35D3, AC080125.1, CTD-2186M15.1, HAUS1P1, TINAG, LINC00265-2P, RP11-815N9.2, TRDN, MYOT, KRT8P13, AF224669.3, CACNA1S, CHRNA6, DUSP26, C6orf58, SMCO1, ABHD17AP3,
CD200R1L, TRBV29-1, AC007919.18, SOFU1, TRBV30, ANK1, RP11-411B10.4, ACTN2, BP-2171C21.5, NCF1, CAV3, AC016577.1, DCDC2C, TMOD4, AL121578.7, WI2-1896O14.1, LY6G6F, PAX3, TREML1, HNRNPA1P21, RP11-329A14.1, AL672296.1, ABC7-481722F1.1, NCR3, SPMIP2,
RP11-611L7.2, TREML4, GIMAP1-GIMAP5, CXCR1, CNN2P9, LTA, RP1-13D10.3, TMCC2, MED28P8, H4C12, NKAPL, TIMP4, PTCRA, RP11-1081K18.1, SPATA9, TRIM55, MYOZ3, FABP3, LRRC14B, TRBV19, RPS26P3, RP11-59O2.1, TREM1, TACR3, ACTBP8,
YBX1P4, CETN4P, P2RY13, GYPA, RXRG, CLEC3B, NAT8, RPSAP22, SPATA45, TLR9, LTB, MYOC, CXCR2, MYOM2, RP11-528A10.1, AFP, PRSS45P, CTC-224D3.1, GYPC, KLF14, ALG1L13P, PROK2, GPR150, AK3P3, HHATL,
TMEM151B, ITLN1, SPHAR, TXLNB, SPTA1, KLHL31, TMIE, DOK3, MTLN, TRIM15, HK3, S100A1, AC096582.9, ZKSCAN8P1, TNFRSF10C, YWHAEP5, GPR25, ASB5, PXT1, RP4-814D15.2, TRBV20-1, FAM162B, AC010733.5, TIGD4, RPL21P44,
MUC22, RPSAP15, DMTN, LST1, BHLHE22, TRIM10, INTS4P2, NCF1C, CR1L, UGT3A2, RP11-116B13.1, HSPA8P15, LY6G6D, FKBP6, PCARE, AC055733.1, XIRP1, VNN2, AC011380.8, KLKB1, MEIKIN, RP11-38C17.1, SELL, PLN, LRRC3B,
RP11-652G5.2, RHAG, RBBP4P3, AC013439.4, RNF133, XCL2, ARPP21, RP11-460N20.7, ATP2B2, CLCN1, THEMIS, GAPT, RP1-179N16.3, SPHKAP, CMYA5, SPINK8, SNCA, NEU4, GAPDHP42, EIF4EBP1P1, TAGAP, NAT8B, CALCR, TUBB8P7, NCF2,
LY75-CD302, SNCB, TRBV6-5, GPSM3, FCGR3B, PLEK, PGAM2, HMGCLL1, CICP3, STRADB, PAQR9, MEOX2, RIIAD1, GZMA, CASQ2, C1QTNF2, TREML3P, DOK2, TRAT1, HRH2, CHRNA1, AC006994.3, NT5DC4, TEX56P, KCTD8

Transcription factor: LMX1A (LIM homeobox transcription factor 1 alpha)
